K48-linked polyubiquitin modification-dependent protein binding
Candida parapsilosis CDC317, Gene Ontology annotations

Binding to a protein upon poly-ubiquitination formed by linkages between lysine residues at position 48 in the target protein.

Identifier: GO:0036435
Parent terms: is a polyubiquitin modification-dependent protein binding
Aspect: molecular function
Evidence codes: IEA electronic annotation

Genes annotated directly (1):
- DDI1 (Ddi1p): enables, IEA
